Set: Yaba-like disease virus 25L protein (gene: 25L)
Species: Homo sapiens
Database: Enrichr library Virus-Host PPI P-HIPSTer 2020
Set type: human proteins that interact, or are predicted to interact, with a virus or viral protein
Resource: http://phipster.org/

Genes (23):
ATM, BRCA1, CDK2, CSNK2A1, EGFR, ESR1, GRB2, GSK3A, GSK3B, HDAC1, RB1, RBL1, RBL2, SFN, SRC, STAT1, STAT3, YWHAB, YWHAE, YWHAG, YWHAH, YWHAQ, YWHAZ
